Organism: Homo sapiens
Source: miEAA, NPInter mature

microRNAs (59):
- hsa-miR-376b-3p
- hsa-miR-583
- hsa-miR-376a-3p
- hsa-miR-1200
- hsa-miR-103a-2-5p
- hsa-miR-30b-3p
- hsa-miR-3202
- hsa-miR-145-3p
- hsa-miR-874-3p
- hsa-miR-939-5p
- hsa-miR-3146
- hsa-miR-141-3p
- hsa-miR-4271
- hsa-miR-4254
- hsa-miR-122-3p
- hsa-miR-376a-5p
- hsa-miR-7-2-3p
- hsa-miR-670-3p
- hsa-miR-31-3p
- hsa-miR-1233-3p
- hsa-miR-3150a-3p
- hsa-miR-370-3p
- hsa-miR-654-3p
- hsa-miR-125a-3p
- hsa-miR-149-3p
- hsa-miR-329-3p
- hsa-miR-569
- hsa-miR-3160-3p
- hsa-miR-632
- hsa-miR-383-5p
- hsa-miR-4288
- hsa-miR-202-3p
- hsa-miR-532-3p
- hsa-miR-29a-3p
- hsa-miR-1257
- hsa-miR-92a-2-5p
- hsa-miR-1270
- hsa-miR-432-3p
- hsa-miR-3163
- hsa-miR-496
- hsa-miR-153-3p
- hsa-miR-194-3p
- hsa-miR-3170
- hsa-miR-362-3p
- hsa-miR-615-3p
- hsa-miR-146a-3p
- hsa-miR-4323
- hsa-miR-1193
- hsa-miR-155-3p
- hsa-miR-620
- hsa-miR-3188
- hsa-miR-4266
- hsa-miR-508-3p
- hsa-miR-342-3p
- hsa-miR-98-5p
- hsa-miR-2115-3p
- hsa-miR-3151-5p
- hsa-miR-103b
- hsa-miR-1915-3p

microRNA set: HSPB7
